citalopram
Homo sapiens, DrugCentral

Targets (12):
- SLC6A3 (solute carrier family 6 member 3): pKi 4.78; transporter
- ADRA1D (adrenoceptor alpha 1D): pKi 6.148; gpcr
- HTR2A (5-hydroxytryptamine receptor 2A): pKi 5.191; gpcr
- CHRM1 (cholinergic receptor muscarinic 1): pKi 5.875; gpcr
- SLC22A1 (solute carrier family 22 member 1): pIC50 4.73; transporter
- SLC6A4 (solute carrier family 6 member 4): inhibitor; mechanism of action; pKd 8.935; transporter
- SIGMAR1 (sigma receptor chaperone 1): pKi 6.777; membrane receptor
- SLC6A2 (solute carrier family 6 member 2): pKi 5.21; transporter
- HTR2B (5-hydroxytryptamine receptor 2B): pKi 5.931; gpcr
- HTR2C (5-hydroxytryptamine receptor 2C): pKi 6.21; gpcr
- KCNH2 (potassium voltage-gated channel subfamily H member 2): pIC50 5.4; ion channel
- HRH1 (histamine receptor H1): pKi 6.456; gpcr
